GO term: specification of pronephric distal tubule identity
Species: Danio rerio
Database: Gene Ontology annotations
Description: The process in which the distal tubule of the pronephric nephron acquires its identity.
Identifier: GO:0039010
Parent terms: is a specification of pronephric tubule identity; is a specification of distal tubule identity; is a proximal/distal pattern formation involved in pronephric nephron development; part of pronephric distal tubule morphogenesis
Aspect: biological process
Evidence codes: IMP mutant phenotype

Genes annotated directly (1):
- efhc2 (EF-hand domain containing 2): acts upstream of or within, IMP PMID:30349665
